# Pelger-Huet anomaly

Organism: Homo sapiens
Source: Rat Genome Database disease ontology annotations
Evidence codes: EXP inferred from experiment; IAGP association of genotype and phenotype; ISO sequence orthology; ISS sequence or structural similarity

A hematopoietic system disease characterized by white blood cells with unusually shaped nuclei that has material basis in heterozygous mutation in LBR on chromosome 1q42.12.

Genes annotated directly (1):
- LBR (lamin B receptor): EXP from CTD; IAGP from ClinVar; IAGP from OMIM; 5 more | susceptibility, IAGP PMID:12118250

Further genes annotated to more specific terms (1):
NBAS

Identifier: DOID:9631
Synonyms: ovoid neutrophil nuclei, developmental delay, epilepsy and skeletal abnormalities; Pelger-Huet nuclear anomaly; Pelger-Huët anomaly; Pelger-Huët nuclear anomaly; PHA; pseudo Pelger-Huet anomaly
Parent terms: is a autosomal dominant disease; is a leukocyte disease
Child terms with annotated genes: Short Stature, Optic Nerve Atrophy, and Pelger-Huet Anomaly (1); PELGER-HUET ANOMALY WITH MILD SKELETAL ANOMALIES (1)
